Organism: Homo sapiens
Source: Harmonizome dataset TISSUES Text-mining Tissue Protein Expression Evidence Scores
Set type: tissue
Association: protein-tissue associations from automated text-mining of biomedical literature
Measurement: association by text-mining

Genes (695):
NPY, REN, TH, DBH, TAC1, NGF, INS, NPS, VIP, AMY1B, AMY1C, AMY1A, LEP, ACE, CALCA, RET, GDNF, MYCN, CHAT, NPPA, ACHE, CRH, SOX10, GAL, POMC,
EDNRB, GCG, AVP, SST, ADRB2, SLC6A2, PHOX2A, CHRNA4, NRTN, KNG1, EDN3, SLC18A3, UCP1, PPY, PNMT, ADRB1, ASCL1, PHOX2B, HTR3A, ELAVL3, GPC3, BCHE, CCK, GRP, GHRL,
NTS, CALB2, NTF3, CALB1, ADRB3, HAND2, ENO2, PDYN, CHGA, FOS, SYP, ARTN, GFRA1, TRH, ADCY2, SDHD, ADCYAP1, SDHB, MC4R, CCNA2, PYY, GAST, HCRT, SAA1, CARTPT,
ADM, IL1B, IL6, SDHC, BDNF, SLC10A2, KCNQ2, AKAP9, MLN, ADRA1D, TACR1, STMN2, CNTF, DECR1, NGFR, ADRA2A, CNR1, NKAPD1, PIH1D2, SCN9A, PRNP, B3GAT1, PEG10, EDN1, P2RX2,
UCN, CRP, ADRA1B, ADRA1A, ELP1, GNAS, COMT, AGT, MARCHF7, GAP43, PSPN, AANAT, PGLS, NOS3, AKAP7, DDC, NR3C2, TRIP12, HCN4, TNF, TLX3, SCG2, TRPV1, P2RX3, AGTR1,
PNOC, ALB, TTR, BLOC1S6, TRAPPC9, LEPR, SLC18A2, HTN3, ALK, GNB3, AVL9, PLPP6, RPS19, GAN, SEMA3A, GRK2, DNAH8, SLC6A4, CACNA1B, GHSR, LIPE, ADRA2C, CA5B, ZDHHC23, SLC25A45,
IFT122, CALM2, CALM3, CALM1, NTF4, GFAP, MME, NMU, AKT1, MLX, RASGEF1A, KCNQ3, NRG1, GLTP, UCP3, NR1H4, HOXB5, PCDHA7, MYO5A, VGF, EDNRA, UCN3, GRM2, UCN2, GIP,
TACR3, TEF, AGRP, ADM2, HCRTR1, HTR1A, PENK, MAOB, ATG4C, HMOX2, KCNQ1, KCNE1, PCLAF, GABBR1, UCP2, NPPB, EPAS1, VAPA, OPRL1, MNX1, SOD2, HTN1, SDHAF2, TRPC7, CREB1,
ALG13, ODC1, RYR2, OPRM1, CRHR1, NR3C1, HOXA4, MRGPRF, MYLK, REEP2, CORT, SCGN, TTLL7, NOL3, ACTBL2, NOS1, KCNJ5, PIK3AP1, TMEM127, ECE1, CLDN11, TGFB1, NUMBL, TPH1, IGF1,
RGMB, MGAM, GALP, PTGDS, MAOA, NES, SPAG7, CD4, DIO2, CHGB, TACR2, ATP6V1F, NEUROD1, GNS, BGLAP, MECP2, JUN, NCAM1, RPP21, SUCLG2, RETN, PTH, CBS, SULT2A1, GNG3,
AKR1B1, MIR184, S100B, RGS2, UNC13A, KCNK4, NOTCH1, SRR, ASIC3, PRSS21, MAP1S, MAP2, KIFBP, GNRH1, NRP1, DRGX, TMEM100, MRGPRE, ADRA2B, UBQLN1, HRH2, ATF3, CST4, SORBS2, RBFOX3,
ERG, PRB3, NTRK3, PLAT, TCOF1, VWF, HRH1, RBMS3, IGLV1-51, SSR3, SYT1, IRX2-DT, VAV3, ADA, SMUG1, SNCA, FGF2, CSGALNACT2, TYRO3, TUBA1A, LARS1, GAPVD1, BMP4, PHACTR4, FASN,
GUCY2C, AVPR2, GNAQ, NPR1, RAMP1, DOK6, SSTR2, SCN10A, CAVIN4, P2RX1, ENTPD2, GCSAM, IGLV1-36, EDN2, ETV3, CNRIP1, MC3R, NDUFB11, TIMM8B, KCNA1, PRAF2, ZFR, MAN2C1, CXCL12, CASP3,
AKAP1, BARD1, EHMT1, SCN8A, AAAS, THY1, DPP4, PLCB1, NPPC, HTR5A, TRPC4, IGLV1-47, PER2, ASMT, MOB4, PROKR1, PYGB, RGS4, PYGL, STRN4, NF1, ARL6IP1, PLXNA4, ACE2, PYGM,
SATB2, GHRH, TXNL4B, GRM4, GNB5, SEMA3F, HSPA4, BCO1, SLC22A3, HCN2, SPATS2L, PAX3, ATRX, RAC3, CHRM2, IRS1, HOMER2, DNTT, RAC1, SPMIP8, PRDM16, AQP2, SLC17A5, GLP1R, IL10,
ALPG, ARHGEF3, MGP, ALPL, ALPP, HTRA1, GGN, YME1L1, NPR3, HAND1, PTGS2, WNT1, INSR, SDHA, ID2, SERPINE1, HLX, ANXA7, FN1, GNA15, RIMS1, ZEB2, TRPA1, DPYS, NT5E,
CD79A, MRGPRX1, KCNB2, PTK7, GLB1, GNA11, RHOF, LPL, MBTPS2, PSD, SEMA6A, EIF6, SLC30A3, CRTC3, NOG, BMP2, IL2, RCHY1, SLC18A1, PCGF1, SYN1, HLA-DOB, SRC, SLC2A2, HACE1,
ACY3, MPO, GRB2, NAALADL1, SLC6A9, NTNG1, GFRA2, SCAMP2, GRM1, SYBU, MBOAT7, CAMK2N2, SLC30A7, MTX3, KCNK10, DRG2, DAG1, SV2A, HOMER1, SNPH, NAPA, APLP2, DLGAP1, GNAT1, RESP18,
KIFAP3, GDF5, SV2C, MTX2, GNAT2, KCNK2, GRIA4, RPIA, MYO1B, GUK1, KIF5B, MTX1, TEN1, TRIM15, TRIM10, RACGAP1, HBG2, GNAZ, INSRR, IL1RAP, GRM7, TRIM26, STRN, GRM5, PAM,
BNIP2, TTL, BSN, DMD, SNAPIN, SV2B, GRM6, AGPS, KCNK18, KIF1A, SLC4A8, NCK1, SRGN, SERPINA4, INTU, TPTE, TMEM132D, REEP1, YJU2B, FFAR3, PAM16, VIPR1, ADO, STX8, PSENEN,
DNM2, SLC7A4, SHANK2, SYT7, VIPR2, PGRMC2, SPON1, MN1, BANF1, PLXNA1, SEMA6B, REXO2, LSS, ODF2, SCN3A, VEZF1, CBLN3, C1D, NOTUM, SRRM1, SERPINB8, HTR3B, GRIA1, TIPARP, CADM1,
ISCU, TRIM47, CAV2, MAPK8, ART3, TRPM8, PTPRG, ANKRD1, EGLN1, ITCH, CD6, ITPR3, PSMA2, PLCB4, BORA, SHANK3, NCBP1, EDA, GPR148, SYT2, PDE9A, SOX8, BIRC2, PZP, STAM2,
PPT1, PDZD4, MAX, NSF, KIF1B, GFRA3, DNMT3L, EEF2, STK38, TNS1, NALCN, SMURF1, TNXA, TNXB, HOXA13, CTNNAL1, PRSS3, DOK4, P2RY1, SHARPIN, BRD4, CHRM1, KRT86, DCPS, GPBAR1,
NTNG2, CAMK2G, INA, NEO1, WRN, RIC8A, LTK, PDE1A, IQGAP2, KCNK9, DLK1, L1CAM, ABAT, LATS2, PBX3, POFUT1, CBLN2, MAVS, HTR7, PAF1, IVD, SCN2A, FLNA, BTNL2, MYLK3,
MAT1A, NTN1, HOXB7, CRYGD, ABCC9, REL, TSPO, NPEPPS, MIR210, CHD3, LAD1, BMPR2, LGALS4, KLK8, PON2, ADCY1, FOXD3, LHX3, TOM1, NELFCD, RNF115, OPHN1, SLC6A20, ELSPBP1, SHH,
MYLIP, PPP1R12A, GSTA2, CHRNA7, HIPK2, MARK3, GSTA1, NTSR1, STX1A, HOXD9, LMO1, HSD17B12, BDKRB1, BNIP1, EBF3, LIN28B, XIAP, UBA52, PBX2, SSR1, KCNJ3, EPB41L2, ARMC10, ADORA1, PRIMA1,
WDFY2, NRG3, MARS1, GATA2, SHC3, PTMS, EVC2, BMP10, AQP1, PROS1, RGMA, TMEFF2, RIPK4, RAPH1, ANO1, CCKAR, GCK, CASZ1, DLAT, FKBP4, JMJD6, SEMA5A, HOXB8, ISL1, EIF4G2,
LYAR, BBS2, KCNIP4, HEY1, HNRNPDL, HK3, DBI, COLQ, HOXB9, GLP2R, CFTR, DOCK7, COLEC12, TMEM245, ABCF2, WTIP, PLIN1, KCNQ5, RNASEH2A, STX1B

Gene list: autonomic nervous system
The enteric, parasympathetic, and sympathetic nervous systems taken together. Generally speaking, the autonomic nervous system regulates the internal environment during both peaceful activity and physical or emotional stress. Autonomic activity is controlled and integrated by the central nervous system, especially the hypothalamus and the solitary nucleus, which receive information relayed from VISCERAL AFFERENTS; these and related central and sensory structures are sometimes (but not here) considered to be part of the autonomic nervous system itself. (BRENDA Tissue and Enzyme Source Ontology, BTO_0002507)
